Organism: Homo sapiens
Source: miEAA, miRTarBase mature

microRNAs (2):
hsa-miR-103a-3p hsa-miR-221-3p

microRNA set: HOXC10
